peptidyl-tyrosine autophosphorylation (GO:0038083)
Drosophila melanogaster, FlyEnrichr library GO Biological Process 2018

Set type: genes annotated to a Gene Ontology biological process

Genes (10):
- FER (FER tyrosine kinase)
- hop (hopscotch)
- Ack (Activated Cdc42 kinase)
- Btk (Bruton tyrosine kinase)
- Abl (Abl tyrosine kinase)
- Src42A (Src oncogene at 42A)
- Src64B (Src oncogene at 64B)
- tor (torso)
- Wsck (wsck)
- Csk (C-terminal Src kinase)
